Organism: Homo sapiens
Source: TransmiR v3, ChIP-seq

Level 1: binding at a predicted promoter (2):
- hsa-mir-12136
- hsa-mir-612

Transcription factor: ZNF212 (zinc finger protein 212)
